Organism: Homo sapiens
Source: DGIdb

Targets (10):
- MTOR (mechanistic target of rapamycin kinase): inhibitor; ChEMBL, GuideToPharmacology, TTD
- PIK3CA (phosphatidylinositol-4,5-bisphosphate 3-kinase catalytic subunit alpha): inhibitor; ChEMBL, GuideToPharmacology, JAX-CKB, TTD
- PIK3CB (phosphatidylinositol-4,5-bisphosphate 3-kinase catalytic subunit beta): inhibitor; ChEMBL, GuideToPharmacology
- PIK3CD (phosphatidylinositol-4,5-bisphosphate 3-kinase catalytic subunit delta): inhibitor; ChEMBL, GuideToPharmacology
- PIK3CG (phosphatidylinositol-4,5-bisphosphate 3-kinase catalytic subunit gamma): inhibitor; ChEMBL, GuideToPharmacology
- PIK3R1 (phosphoinositide-3-kinase regulatory subunit 1): inhibitor; ChEMBL
- PIK3R2 (phosphoinositide-3-kinase regulatory subunit 2): inhibitor; ChEMBL
- PIK3R3 (phosphoinositide-3-kinase regulatory subunit 3): inhibitor; ChEMBL
- PIK3R5 (phosphoinositide-3-kinase regulatory subunit 5): inhibitor; ChEMBL
- PTEN (phosphatase and tensin homolog): JAX-CKB

Compound: SAMOTOLISIB
